Tbc1d14
Mus musculus, miEAA, NPInter mature

microRNAs (5):
- mmu-miR-181a-5p
- mmu-miR-181b-5p
- mmu-miR-181c-5p
- mmu-miR-181d-5p
- mmu-miR-1931
